GO term: sodium-independent organic anion transport
Species: Sus scrofa
Database: Gene Ontology annotations
Description: The directed, sodium-independent, movement of organic anions into, out of or within a cell, or between cells, by means of some agent such as a transporter or pore.
Identifier: GO:0043252
Parent terms: is a transmembrane transport
Aspect: biological process
Evidence codes: IBA biological aspect of ancestor

Genes annotated directly: involved in, IBA (9):
SLC75A1, SLCO1C1, SLCO2A1, SLCO2B1, SLCO3A1, SLCO4A1, SLCO4C1, SLCO5A1, SLCO6A1
